Organism: Homo sapiens
Source: RegNetwork

Targets (3):
- KHSRP (KH-type splicing regulatory protein)
- SPATC1L (spermatogenesis and centriole associated 1 like)
- MPHOSPH6 (M-phase phosphoprotein 6)

Regulator: PARN (poly(A)-specific ribonuclease)
